Acarbose
Homo sapiens, Harmonizome dataset CTD Gene-Chemical Interactions

A tetrasaccharide derivative consisting of a dideoxy-4-{[4,5,6-trihydroxy-3-(hydroxymethyl)cyclohex-2-en-1-yl C7 cyclitol moiety [called valienol (or valienamine)] linked via nitrogen to isomaltotriose. (Chemical Entities of Biological Interest Ontology, CHEBI_2376)

Link: http://ctdbase.org/detail.go?type=chem&acc=D020909
Set type: chemical
Association: gene-chemical associations by manual literature curation
Measurement: association by literature curation

Genes (10):
- NPY (neuropeptide Y)
- SLC2A4 (solute carrier family 2 member 4)
- ADIPOQ (adiponectin, C1Q and collagen domain containing)
- MGAM (maltase-glucoamylase)
- CCL2 (C-C motif chemokine ligand 2)
- FASN (fatty acid synthase)
- SLC2A1 (solute carrier family 2 member 1)
- PPARGC1A (PPARG coactivator 1 alpha)
- TNF (tumor necrosis factor)
- LEP (leptin)
